Compound: WAY-625760
Species: Homo sapiens
Database: Probes & Drugs

Targets (7):
- ALDH1A1 (aldehyde dehydrogenase 1 family member A1): biochemical pActivity 4.4
- AMPC: biochemical pActivity 4.0
- FTL (ferritin light chain): biochemical pActivity 4.95
- KMT2A (lysine methyltransferase 2A): biochemical pActivity 5.15
- MEN1 (menin 1): biochemical pActivity 5.15
- TDP1 (tyrosyl-DNA phosphodiesterase 1): biochemical pActivity 5.25
- TSHR (thyroid stimulating hormone receptor): biochemical pActivity 4.5
